Disease: epidermolysis bullosa simplex with muscular dystrophy
Species: Xenopus laevis
Database: Alliance of Genome Resources disease annotations
Description: An syndrome characterized by early childhood onset of progressive muscular dystrophy and blistering skin changes and that has material basis in homozygous or compound heterozygous mutation in the PLEC gene on chromosome 8q24.
Identifier: DOID:0090017
Synonyms: EBS5B; EBSMD; epidermolysis bullosa simplex 5B with muscular dystrophy; epidermolysis bullosa simplex and limb-girdle muscular dystrophy; limb-girdle muscular dystrophy with epidermolysis bullosa simplex; MD-EBS
Parent terms: is a autosomal recessive disease; is a limb-girdle muscular dystrophy; is a syndrome; is a epidermolysis bullosa simplex
Evidence codes: IEA electronic annotation

Associated genes (2):
- plec.L (plectin L homeolog): implicated via orthology, IEA based on PLEC (Hsa)
- plec.S (plectin S homeolog): implicated via orthology, IEA based on PLEC (Hsa)
